Organism: Mus musculus (genes given as human orthologs)
Source: Harmonizome dataset MPO Gene-Phenotype Associations
Set type: phenotype
Association: gene-phenotype associations from phenotyping studies of knockout mice
Measurement: association by various assays depending on phenotype

Genes (20):
- BCL2 (BCL2 apoptosis regulator)
- BMP5 (bone morphogenetic protein 5)
- CHRD (chordin)
- FGF10 (fibroblast growth factor 10)
- FGFR1 (fibroblast growth factor receptor 1)
- FLG (filaggrin)
- FOXP3 (forkhead box P3)
- FREM2 (FRAS1 related extracellular matrix 2)
- HIC1 (HIC ZBTB transcriptional repressor 1)
- HMGA2 (high mobility group AT-hook 2)
- LMNA (lamin A/C)
- MMP14 (matrix metallopeptidase 14)
- PAX6 (paired box 6)
- PAX8 (paired box 8)
- PRKRA (protein activator of interferon induced protein kinase EIF2AK2)
- SF3B2 (splicing factor 3b subunit 2)
- SFN (stratifin)
- TBX1 (T-box transcription factor 1)
- TYRP1 (tyrosinase related protein 1)
- WNT5A (Wnt family member 5A)

Gene set: small ears
Underdevelopment of the external ear. (Human Phenotype Ontology, HP_0008551)
Link: http://www.informatics.jax.org/searches/Phat.cgi?id=MP:0000018
